Organism: Canis lupus familiaris
Source: Gene Ontology annotations
Aspect: molecular function
Evidence codes: IBA biological aspect of ancestor; IEA electronic annotation

Genes annotated directly (2):
- PADI2: enables, IBA; IEA
- PADI4: enables, IEA

GO term: histone arginine deiminase activity
Catalysis of the reaction: H2O + histone 3 L-arginyl = histone 3 L-citrullyl + NH4+, resulting in histone citrullination.
Identifier: GO:0140794
Synonyms: histone-arginine deiminase activity
Parent terms: is a protein-arginine deiminase activity; is a histone modifying activity
Child terms with annotated genes: histone H3 arginine deiminase activity (1)
